regulation of autophagosome assembly (GO:2000785)
Caenorhabditis elegans, WormEnrichr library Coexpression Predicted GO Biological Process 2018

Set type: genes predicted for the term from their co-expression with genes already linked to it

Genes (185):
ama-1, ani-1, apc-1, apc-17, apr-1, arid-1, aspm-1, atg-2, atg-9, atl-1, atm-1, bmk-1, cam-1, cand-1, capg-1, cbp-1, cdh-4, ced-7, chd-3, cls-3, cmtr-1, cnt-2, coh-1, cpsf-1, cpt-1,
csk-1, daf-2, daf-8, dcap-2, ddx-17, depd-5, dhc-1, dhhc-8, dpy-28, dsh-2, eel-1, efn-4, egl-27, elks-1, emb-5, epg-7, evl-14, F10G7.10, F55F10.1, gck-4, gcn-2, gex-2, gex-3, gon-4, hcp-6,
hecd-1, hgap-2, him-1, his-48, hpo-11, icp-1, ints-1, isw-1, jac-1, jmjd-2, lat-1, lem-2, let-363, let-418, let-526, let-711, let-765, lex-1, lin-12, lin-13, lin-36, lin-38, lin-5, lin-59, lpd-3,
lrk-1, lrp-2, mab-20, magi-1, math-33, mcd-1, mcm-7, mdt-17, mel-28, mep-1, met-2, mrck-1, mtk-1, mtm-3, nfi-1, nhl-2, nmy-2, npp-10, npp-21, npp-3, npp-6, npp-8, nrde-3, nsy-1, nurf-1,
ogt-1, pad-1, par-4, pat-3, pbrm-1, pek-1, pezo-1, phf-10, phkb-1, pifk-1A, piki-1, pkn-1, plx-1, pole-1, pqe-1, prp-8, ptp-3, rbc-1, rbr-2, rgr-1, rme-6, rme-8, rpm-1, sam-10, sax-2,
sax-3, sax-7, scc-2, scc-3, sdc-1, sdc-3, sel-2, set-16, sfa-1, sftb-1, sma-1, sma-9, smc-4, smk-1, snf-6, snrp-200, soap-1, sop-2, spc-1, spr-4, spr-5, spt-5, sptf-3, src-1, srgp-1,
ssl-1, sur-2, T16G12.6, taf-1, tam-1, tbc-9, teg-4, ten-1, tftc-1, tlk-1, tol-1, top-2, tra-2, trr-1, ttc-7, ubq-1, ubr-1, ubr-5, unc-33, unc-40, unc-44, unc-70, unc-71, unc-73, vab-1,
vps-11, vps-13D, vps-15, vps-50, W07E11.1, wnk-1, wve-1, xpo-1, zoo-1, zyg-9
